Set: PKN1
Organism: Homo sapiens
Source: Harmonizome dataset PhosphoSitePlus Substrates of Kinases
Set type: kinase
Association: substrate-kinase associations from low-throughput or high-throughput phosphoproteomics data
Measurement: association by data aggregation
protein kinase N1. The protein encoded by this gene belongs to the protein kinase C superfamily. This kinase is activated by Rho family of small G proteins and may mediate the Rho-dependent signaling pathway. This kinase can be activated by phospholipids and by limited proteolysis. The 3-phosphoinositide dependent protein kinase-1 (PDPK1/PDK1) is reported to phosphorylate this kinase, which may mediate insulin signals to the actin cytoskeleton. The proteolytic activation of this kinase by caspase-3 or related proteases during apoptosis suggests its role in signal transduction related to apoptosis. Alternatively spliced transcript variants encoding distinct isoforms have been observed. [provided by RefSeq, Jul 2008] (NCBI Entrez Gene Database, 5585)
Link: http://www.ncbi.nlm.nih.gov/gene/5585

Genes (10):
- CLIP1 (CAP-Gly domain containing linker protein 1)
- CRYAB (crystallin alpha B)
- EGFR (epidermal growth factor receptor)
- H3C1 (H3 clustered histone 1)
- HDAC5 (histone deacetylase 5)
- HDAC9 (histone deacetylase 9)
- MAPT (microtubule associated protein tau)
- MARCKS (myristoylated alanine rich protein kinase C substrate)
- PKN1 (protein kinase N1)
- TRAF1 (TNF receptor associated factor 1)
